NONHSAG041459
Homo sapiens, miEAA, NPInter mature

microRNAs (6):
- hsa-miR-135b-5p
- hsa-miR-146a-3p
- hsa-miR-146b-5p
- hsa-miR-3184-3p
- hsa-miR-423-5p
- hsa-miR-7153-5p
